GO term: DNA ligase (ATP) activity
Species: Macaca mulatta
Database: Gene Ontology annotations
Description: Catalysis of the reaction: ATP + deoxyribonucleotide(n) + deoxyribonucleotide(m) = AMP + diphosphate + deoxyribonucleotide(n+m).
Identifier: GO:0003910
Parent terms: is a DNA ligase activity
Aspect: molecular function
Evidence codes: IBA biological aspect of ancestor; IEA electronic annotation

Genes annotated directly (3):
- LIG3 (DNA ligase 3): enables, IBA; IEA
- LIG4 (DNA ligase 4): enables, IBA; IEA
- LIG1 (DNA ligase 1): enables, IEA; IBA
